microRNA: mmu-miR-151-5p
Species: Mus musculus
Database: DIANA-TarBase v9

Targets supported by HITS-CLIP (161):
Myo10, Aatk, Nav1, Ppp1r3b, Il6st, Med13, Slc25a51, Fem1c, Alas1, Cct7, Xdh, Fhip1a, Gcn1, Wwp1, Map7d1, AI182371, Cdk17, Nars1, Tmem168, Gpr107, Flnc, Arl8b, Dgat2, Erg, Htt,
Mdh2, Mapk9, Prkd3, Marchf6, Col14a1, Pigs, Gpld1, Abhd2, Reep5, Socs7, Sdf4, Psma5, Ndrg3, Tusc2, Ammecr1l, Depdc7, Pank2, Dcaf10, Ttc7, Ttn, Clcn3, Cd47, Foxj3, Fbxo42, Prox1,
1810055G02Rik, Vps39, Cept1, Stard7, Jade1, Ranbp6, Rnf10, Fbxo21, Gchfr, Psme3, Sema4d, Txnrd1, Get4, Ralgapa2, Dcaf7, Fam219a, Exosc2, Cdc42ep4, Ndufs2, Tex261, Dnajc22, Dsp, Ankrd11, Fn1, Brd10,
Sult1d1, Cgn, Herpud2, Zcchc14, Smc3, Hsp90ab1, Glo1, Amfr, Ctnnbl1, Elf4, Cpsf6, Acox2, Paqr9, Ric8a, Pik3ap1, Denr, Cul2, Togaram1, Ppp4c, Relch, Abhd17b, Irf2bp2, Nos3, Plcl2, Tet3,
Pcna, Chd4, Tnrc6b, Flcn, Tbpl1, Myl2, Dennd6a, Cxcl2, Jmjd1c, Usp8, Baat, Clic4, Tnpo3, Opa1, Prex2, Slc12a7, Mark3, Prkra, Hipk2, Nfe2l1, Gatad2a, Uqcrc2, Asgr1, Kif2a, Abhd12,
Ehd3, Gon4l, Gnai2, Gtf2i, Phf21a, Haao, Hexa, Rtn3, Ecpas, Gbf1, Tnpo2, Id3, Hmcn1, Usp9x, Hspa9, Eif2s3y, Apob, Fryl, Ets1, Lonp1, Aco1, Sgms1, Baz2a, Kdm5c, Gldc,
Wac, Rasa3, Fetub, Tmem82, Fkbp15, Vps13d, Api5, Sf3b1, Huwe1, Rnf213, Adk

Targets supported by HITS-CLIP, qCLASH (2):
- Anp32e (acidic nuclear phosphoprotein 32 family member E)
- N4bp1 (NEDD4 binding protein 1)

Targets supported by qCLASH (36):
9130401M01Rik, Aak1, Ago2, Arrb1, Btg2, Ccnl1, Cct4, Chic1, Cops2, Dazap2, Eif2s2, Eif3c, Ero1a, Fundc2, Gm20826, Gng5, Heatr1, Hmgb2, Hmgn1, Kif2c, Mcl1, Msi2, Or5w19, Phgdh, Pigt,
Pim1, Pkn2, Psmb2, Rpl24, Rps4x, Sec61a1, Tmem38b, Txnip, Wee1, Ythdf3, Zfp687
